caudal ganglionic eminence marginal zone
Mus musculus, Alliance of Genome Resources curated wild-type expression

Identifier: EMAPA:38300
Parent terms: is a ganglionic eminence marginal zone; part of caudal ganglionic eminence
Aspect: anatomical structure

Genes expressed here (11):
- Ccnd2 (cyclin D2): (TS20, RNA in situ) PMID:35175194
- Cxcl14 (C-X-C motif chemokine ligand 14): (TS20, RNA in situ) PMID:35175194
- Dcx (doublecortin): (TS20, RNA in situ) PMID:35175194
- Flrt2 (fibronectin leucine rich transmembrane protein 2): (TS20, RNA in situ) PMID:35175194
- Ina (internexin neuronal intermediate filament protein, alpha): (TS20, RNA in situ) PMID:35175194
- Mapt (microtubule-associated protein tau): (TS20, RNA in situ) PMID:35175194
- Mpped2 (metallophosphoesterase domain containing 2): (TS20, RNA in situ) PMID:35175194
- Nrp2 (neuropilin 2): (TS20, RNA in situ) PMID:35175194
- Stmn2 (stathmin-like 2): (TS20, RNA in situ) PMID:35175194
- Tubb3 (tubulin, beta 3 class III): (TS20, RNA in situ) PMID:35175194; (TS22, RNA in situ) PMID:35175194
- Zfhx3 (zinc finger homeobox 3): (TS20, RNA in situ) PMID:35175194
